Gene set: rarb
Organism: Homo sapiens
Source: Harmonizome dataset GeneRIF Biological Term Annotations
Set type: biological term
Association: gene-biological term associations from literature-supported statements describing functions of genes
Measurement: association by literature curation
retinoic acid receptor, beta. This gene encodes retinoic acid receptor beta, a member of the thyroid-steroid hormone receptor superfamily of nuclear transcriptional regulators. This receptor localizes to the cytoplasm and to subnuclear compartments. It binds retinoic acid, the biologically active form of vitamin A which mediates cellular signalling in embryonic morphogenesis, cell growth and differentiation. It is thought that this protein limits growth of many cell types by regulating gene expression. The gene was first identified in a hepatocellular carcinoma where it flanks a hepatitis B virus integration site. Alternate promoter usage and differential splicing result in multiple transcript variants. [provided by RefSeq, Mar 2014] (NCBI Entrez Gene Database, 5915)

Genes (21):
- BIRC5 (baculoviral IAP repeat containing 5)
- CDKN2A (cyclin dependent kinase inhibitor 2A)
- CDKN2B (cyclin dependent kinase inhibitor 2B)
- FHIT (fragile histidine triad diadenosine triphosphatase)
- GSTP1 (glutathione S-transferase pi 1)
- HDAC4 (histone deacetylase 4)
- HHIP (hedgehog interacting protein)
- HOXA1 (homeobox A1)
- NCR3 (natural cytotoxicity triggering receptor 3)
- PGR (progesterone receptor)
- RARA (retinoic acid receptor alpha)
- RARB (retinoic acid receptor beta)
- RARG (retinoic acid receptor gamma)
- RASSF1 (Ras association domain family member 1)
- RIGI (RNA sensor RIG-I)
- RXRA (retinoid X receptor alpha)
- SCGB3A1 (secretoglobin family 3A member 1)
- STMN2 (stathmin 2)
- TLR3 (toll like receptor 3)
- TOP2B (DNA topoisomerase II beta)
- TRIM5 (tripartite motif containing 5)
